esophageal disease
Danio rerio, Alliance of Genome Resources disease annotations

A gastrointestinal system disease that is located in the esophagus.

Identifier: DOID:6050
Synonyms: esophageal diseases
Parent terms: is a gastrointestinal system disease
Child terms with annotated genes: esophageal atresia (12); esophagitis (41); Esophageal Neoplasms (203); Deglutition Disorders (25); Esophageal Fistula (17); dyskinesia of esophagus (24); Barrett's esophagus (27)
Evidence codes: IEA electronic annotation

Associated genes (12):
- cdkn1a (cyclin dependent kinase inhibitor 1A): marker via orthology, IEA based on CDKN1A (Hsa)
- fas (Fas cell surface death receptor): marker via orthology, IEA based on FAS (Hsa)
- faslg (Fas ligand (TNF superfamily, member 6)): marker via orthology, IEA based on FASLG (Hsa)
- gstt1a (glutathione S-transferase theta 1a): implicated via orthology, IEA based on GSTT1 (Hsa)
- gstt1b (glutathione S-transferase theta 1b): implicated via orthology, IEA based on GSTT1 (Hsa)
- myca (MYC proto-oncogene, bHLH transcription factor a): implicated via orthology, IEA based on Myc (Rno)
- mycb (MYC proto-oncogene, bHLH transcription factor b): implicated via orthology, IEA based on Myc (Rno)
- ptgs2a (prostaglandin-endoperoxide synthase 2a): implicated via orthology, IEA based on PTGS2 (Hsa)
- ptgs2b (prostaglandin-endoperoxide synthase 2b): implicated via orthology, IEA based on PTGS2 (Hsa)
- tp53 (tumor protein p53): marker via orthology, IEA based on Tp53 (Rno)
- trpa1a (transient receptor potential cation channel, subfamily A, member 1a): implicated via orthology, IEA based on TRPA1 (Hsa)
- trpa1b (transient receptor potential cation channel, subfamily A, member 1b): implicated via orthology, IEA based on TRPA1 (Hsa)

Further genes annotated to more specific terms (286):
aaas, abl1, acod1, akt1, ankrd27, arid1aa, arid1ab, ascc1, atm, axin1, azin1a, azin1b, b3gat2, bcl2a, bcl2b, becn1, bhlhe41, birc2, bmi1a, bmi1b, bmp4, bmp6, brca2, bud13, ca12,
calr, calr3a, casp8, cbx8a, cbx8b, ccl35.1, ccl35.2, cd40lg, cdc5l, cdkn2, cdx1b, chrna5, chrna7a, chrnb4, chrnb5a, cldn28, cldn30, cldn3c, cldn3d, cldna, cldnb, cldnd, cldne, cldng, clptm1l,
col14a1a, col14a1b, cplane2, cthrc1a, cthrc1b, ctsba, ctsbb, cxcl8a, cxcl8b.1, cxcl8b.3, cxcr4a, cxcr4b, cyp19a1a, cyp19a1b, cyp1a, cyp1b1, cyp24a1, cyp26a1, cyp2y3, cyt1, cyt1l, dab2ipa, dab2ipb, dcc, dnmt3ba,
dnmt3bb.1, dnmt3bb.2, dnmt3bb.3, dpp4, dre-mir-21-1, dre-mir-21-2, dync2h1, efnb2a, efnb2b, eftud2, egfra, egfrb, ehmt1a, ehmt1b, ehmt2, emx2, epb41l3a, epb41l3b, ephb4a, ephb4b, erbb4a, erbb4b, ercc1, ezh2, f11r.1,
f11r.2, fanca, fap, fat1a, fat1b, fbn1, fes, fgf2, fgfr4, foxa1, foxp1a, foxp1b, fubp1, gata6, ghrl, gli2a, gli2b, gmppaa, gmppab, gpx3, gpx7, grb7, gstm.1, gstm.2, gstp1.1,
gstp1.2, hmox1a, hnf1ba, hnf1bb, hoxb7a, htra1a, htra1b, idh2, ift172, igfbp3, il10, il1b, il4r.1, irg1l, jak2a, jak2b, junba, junbb, kat2b, kdm4c, kdm5ba, kdm5bb, kdm6a, kdm6al, kdr,
kmt2ca, kmt2cb, kmt2d, krt15, krt17, krt5, krt8, krt91, krt92, krt96, krt97, lmna, lzts1, map3k1, mbd4, megf10, mgmt, mhc1uba, mhc1uma, mhc1zba, mhc1zca, mhc1zda, mhc1zea, mhc1zfa, mhc1zja,
mhc2d8.45b1, mhc2daa, mhc2dab, mhc2dbb, mhc2dcb, mhc2dga, mhc2dgb, mir223, mki67, mlh1, mmp14a, mmp14b, mmp2, mmp30, mmp9, msh2, muc2.1, mxi1, mycn, myd88, ndc1, nog1, nog3, nos1, pagr1,
pbx3a, pbx3b, pcsk5a, pcsk5b, pecam1a, pecam1b, pik3ca, psmb9a, psmb9b, ptch1, ptena, ptenb, ptger2a, ptger4a, ptges, ptgs1, ptprt, qsox1, rad21a, rad21b, rfc1, rictora, rictorb, rnasel2, rnasel3,
rnf6, runx1, runx2a, runx2b, runx3, setd5, shha, shhb, si:busm1-194e12.8, si:ch211-202f3.3, si:ch211-202f3.4, si:ch73-383l1.1, si:dkey-237i9.1, si:zfos-411a11.2, slc16a10, slc1a5, slc67a1, slc7a5, socs1a, socs1b, sod2, sox2, spen, spry2, stat3,
sult1st4, tap1, tap2a, tap2c, tap2t, tbc1d32, tert, tet2, tet3, tgfb1a, tgfb1b, tgfbr2a, tgfbr2b, tjp1a, tjp1b, tlr2, tnfa, tnfaip3, tnfb, tnfrsfa, tp63, vdra, vdrb, vipr1a, vipr1b,
vsig10l, wrap53, wwox, xpo1a, xpo1b, xrcc1, zgc:123107, zgc:136872, zgc:158846, zgc:162184, zic3
